Charcot-Marie-Tooth disease type 2B2
Saccharomyces cerevisiae S288C, Alliance of Genome Resources disease annotations

A Charcot-Marie-Tooth disease type 2 that has material basis in homozygous mutation in the MED25 gene.

Identifier: DOID:0110179
Synonyms: ARCMT2B; AR-CMT2B2; Autosomal recessive axonal CMT4C3; Charcot-Marie-Tooth disease, axonal, autosomal recessive, B2; CHARCOT-MARIE-TOOTH DISEASE, AXONAL, AUTOSOMAL RECESSIVE, TYPE 2B2; Charcot-Marie-Tooth Disease, Axonal, Autosomal Recessive, Type B2
Parent terms: is a Charcot-Marie-Tooth disease type 2; is a autosomal recessive disease
Evidence codes: IEA electronic annotation

Associated genes (1):
- TPP1 (polynucleotide 3'-phosphatase): implicated via orthology, IEA based on PNKP (Hsa)
